Gene list: bronchoalveolar stem cell
Species: Homo sapiens
Database: Harmonizome dataset TISSUES Text-mining Tissue Protein Expression Evidence Scores
Set type: tissue
Association: protein-tissue associations from automated text-mining of biomedical literature
Measurement: association by text-mining

Genes (44):
- SFTPC (surfactant protein C)
- SCGB1A1 (secretoglobin family 1A member 1)
- DOK3 (docking protein 3)
- MIR98 (microRNA 98)
- NRAS (NRAS proto-oncogene, GTPase)
- PRKCI (protein kinase C iota)
- KRAS (KRas proto-oncogene, GTPase)
- GATA6 (GATA binding protein 6)
- ATP2C1 (ATPase secretory pathway Ca2+ transporting 1)
- PROS2P (protein S (beta) pseudogene)
- CDKN2C (cyclin dependent kinase inhibitor 2C)
- HRAS (HRas proto-oncogene, GTPase)
- CD34 (CD34 molecule)
- AQP5 (aquaporin 5)
- PRKCA (protein kinase C alpha)
- BMI1 (BMI1 proto-oncogene, polycomb ring finger)
- FZD2 (frizzled class receptor 2)
- SPRY2 (sprouty RTK signaling antagonist 2)
- FGF10 (fibroblast growth factor 10)
- MIR223 (microRNA 223)
- CCR4 (C-C motif chemokine receptor 4)
- FZD1 (frizzled class receptor 1)
- TCF4 (transcription factor 4)
- BMPR1A (bone morphogenetic protein receptor type 1A)
- POU5F1 (POU class 5 homeobox 1)
- PROM1 (prominin 1)
- MMP10 (matrix metallopeptidase 10)
- CDKN1C (cyclin dependent kinase inhibitor 1C)
- TNS1 (tensin 1)
- SHH (sonic hedgehog signaling molecule)
- ID1 (inhibitor of DNA binding 1)
- MMP12 (matrix metallopeptidase 12)
- S100A4 (S100 calcium binding protein A4)
- ACE2 (angiotensin converting enzyme 2)
- CDK6 (cyclin dependent kinase 6)
- NFATC1 (nuclear factor of activated T cells 1)
- PDGFRA (platelet derived growth factor receptor alpha)
- MEN1 (menin 1)
- STAT3 (signal transducer and activator of transcription 3)
- NKX2-1 (NK2 homeobox 1)
- CXCR4 (C-X-C motif chemokine receptor 4)
- THBS1 (thrombospondin 1)
- SOX2 (SRY-box transcription factor 2)
- CD44 (CD44 molecule (IN blood group))
